Organism: Rattus norvegicus
Source: Rat Genome Database disease ontology annotations
Evidence codes: ISO sequence orthology

Genes annotated directly (1):
- Trrap (transformation/transcription domain-associated protein): ISO from OMIM; ISO from ClinVar PMID:25741868

Disease: autosomal dominant nonsyndromic deafness 75
An autosomal dominant nonsyndromic deafness that has material basis in heterozygous mutation in the TRRAP gene on chromosome 7q22.1.
Identifier: DOID:0112166
Synonyms: autosomal dominant deafness 75; DFNA75; HEARING LOSS, AUTOSOMAL DOMINANT 75
Parent terms: is a autosomal dominant nonsyndromic deafness
